Organism: Macaca mulatta
Source: Gene Ontology annotations
Aspect: biological process
Evidence codes: IEA electronic annotation

Genes annotated directly (1):
- CHRNA7 (cholinergic receptor nicotinic alpha 7 subunit): involved in, IEA

Further genes annotated to more specific terms (1):
- SHANK1 (SH3 and multiple ankyrin repeat domains 1)

GO term: sensory processing
Any neural process required for an organism to sense and interpret the dimensions of a sensory experience: modality, location, intensity and affect.
Identifier: GO:0050893
Parent terms: is a cognition; part of sensory perception
Child terms with annotated genes: determination of affect (1)
